# Microtubular inwards viral transport

Organism: Homo sapiens
Source: Human Protein Atlas

Genes (1):
- DYNLT1 (dynein light chain Tctex-type 1)
